# male meiosis cytokinesis

Organism: Arabidopsis thaliana
Source: Gene Ontology annotations
Aspect: biological process
Evidence codes: IEA electronic annotation; IGI genetic interaction; IMP mutant phenotype

A cell cycle process that occurs as part of the male meiotic cell cycle and results in the division of the cytoplasm of a cell to produce two daughter cells.

Genes annotated directly (7):
- AT3G20150 (Kinesin motor family protein): involved in, IEA
- FU (kinase family with ARM repeat domain-containing protein): acts upstream of or within, IMP PMID:24146312
- KINESIN-12B (phragmoplast-associated kinesin-related protein): acts upstream of or within, IGI with PAKRP1 PMID:24146312 | involved in, IEA
- MKK6 (MAP kinase kinase 6): involved in, IMP PMID:21575092
- MPK4 (MAP kinase 4): acts upstream of or within, IMP PMID:21575092
- PAKRP1 (phragmoplast-associated kinesin-related protein 1): acts upstream of or within, IGI with KINESIN-12B PMID:24146312 | involved in, IEA
- TES (ATP binding microtubule motor family protein): acts upstream of or within, IMP PMID:9217006

Identifier: GO:0007112
Synonyms: cytokinesis after male meiosis; cytokinesis involved in male meiotic cell cycle
Parent terms: is a meiotic cytokinesis; part of male meiotic nuclear division
